vesicle scission
Rattus norvegicus, Gene Ontology annotations

The membrane scission process that is the final step in the formation of a vesicle, leading to separation from its parent membrane. Vesicle scission involves the constriction of a neck-forming protein complex, consisting e.g. of dynamin, around the budded membrane, leading to vesicle closure during its separation from the parent membrane.

Identifier: GO:0099050
Parent terms: is a membrane fission
Aspect: biological process
Evidence codes: IDA direct assay; ISO sequence orthology; ISS sequence or structural similarity

Genes annotated directly (3):
- Dnm1 (dynamin 1): involved in, ISS; ISO
- Dnm2 (dynamin 2): involved in, ISS; ISO
- Sh3gl2 (SH3 domain containing GRB2 like 2, endophilin A1): involved in, IDA PMID:11604418
